GO Cellular Component 2018
Organism: Saccharomyces cerevisiae
Source: YeastEnrichr
Each entry lists genes annotated to a Gene Ontology cellular component.

## mitochondrial proton-transporting ATP synthase complex, catalytic core F(1) (GO:0000275)
Genes: ATP2, ATP16, ATP15, ATP3, ATP1

## translation preinitiation complex (GO:0070993)
Genes: GCD11, TIF11, TIF5, PRT1, SUI3, SUI2, FUN12, SUI1

## telomeric heterochromatin (GO:0031933)
Genes: SIR3, SIR4, YKU70, SIR2, RRM3, RVB2, SPT4

## N-terminal protein acetyltransferase complex (GO:0031414)
Genes: ARD1, NAT3, NAT5, MAK3, NAT1, MDM20, MAK10, MAK31

## RNA polymerase I transcription factor complex (GO:0000120)
Genes: RRN5, RRN6, RRN11, RRN10, UAF30, RRN9, SPT15, RRN7

## proton-transporting V-type ATPase, V1 domain (GO:0033180)
Genes: VMA4, VMA5, VMA7, VMA13, VMA8, VMA10, VMA1, VMA2

## endoribonuclease complex (GO:1902555)
Genes: SEN2, RPM2, POP4, SEN54, SEN15, SEN34

## proton-transporting V-type ATPase complex (GO:0033176)
Genes: VMA6, PFK2, VPH1, STV1, PFK1

## clathrin-coated vesicle membrane (GO:0030665)
Genes: CCC2, ENT3, ENT5, CLC1, CHC1

## signal recognition particle (GO:0048500)
Genes: SRP72, SRP54, SRP21, SRP68, SRP14, SEC65

## proton-transporting V-type ATPase, V0 domain (GO:0033179)
Genes: VMA3, VMA16, VMA6, VMA11, VMA9, VPH1, STV1

## clathrin coat of endocytic vesicle (GO:0030128)
Genes: APS2, APM4, APL3, APL1, SLA2

## transferase complex, transferring phosphorus-containing groups (GO:0061695)
Genes: PRS3, PRS2, PRS5, PRS4, PFK2, PRS1, PFK1

## COPI-coated vesicle membrane (GO:0030663)
Genes: COP1, SEC27, SEC26, RET2, SEC28, RET3, GLO3, SEC21

## mitotic cohesin complex (GO:0030892)
Genes: PDS5, SMC1, IRR1, MCD1, SMC3

## H3 histone acetyltransferase complex (GO:0070775)
Genes: NTO1, PDP3, TAF14, YNG1, EAF6, SAS3

## clathrin coat of trans-Golgi network vesicle (GO:0030130)
Genes: APS1, LAA1, APL4, APL2, APM1, APM2

## ISWI-type complex (GO:0031010)
Genes: YPL216W, DLS1, ISW2, ITC1, DPB4

